Cell type: Neuron, Blood vessel
Species: Homo sapiens
Database: CellMarker 2.0
Cell Ontology: CL:0000540
Papers: Vascularized human cortical organoids (vOrganoids) model cortical development in vivo. PLoS biology 2020 (PMID 32401820)
Tissue: Blood vessel
Condition: normal

Marker genes (1):
- DCX (doublecortin): experiment (PMID 32401820)
